Organism: Homo sapiens
Source: Harmonizome dataset Pathway Commons Protein-Protein Interactions
Set type: interacting protein
Association: protein-protein associations from low-throughput or high-throughput protein-protein interaction data
Measurement: association by data aggregation

Genes (12):
TTC19, MNAT1, HNF4A, MARK4, CREB1, HPS3, OSGEP, UBC, PUM3, EP300, PIK3CB, HPS5

Set: HPS6
Hermansky-Pudlak syndrome 6. This intronless gene encodes a protein that may play a role in organelle biogenesis associated with melanosomes, platelet dense granules, and lysosomes. This protein interacts with Hermansky-Pudlak syndrome 5 protein. Mutations in this gene are associated with Hermansky-Pudlak syndrome type 6. [provided by RefSeq, Jul 2008] (NCBI Entrez Gene Database, 79803)
Link: http://www.ncbi.nlm.nih.gov/gene/79803
